GO term: myotube cell development
Species: Homo sapiens
Database: Gene Ontology annotations
Description: The process aimed at the progression of a myotube cell over time, from initial commitment of the cell to a specific fate, to the fully functional differentiated cell. Myotubes are multinucleated cells that are formed when proliferating myoblasts exit the cell cycle, differentiate and fuse.
Identifier: GO:0014904
Parent terms: is a striated muscle cell development; part of myotube differentiation
Child terms with annotated genes: myotube cell development involved in skeletal muscle regeneration (1); skeletal muscle fiber development (13)
Aspect: biological process
Evidence codes: IDA direct assay

Genes annotated directly (2):
- IGF1 (insulin like growth factor 1): involved in, IDA PMID:17531227
- MYOD1 (myogenic differentiation 1): involved in, IDA PMID:10672515

Further genes annotated to more specific terms (14):
ACTA1, CAV2, CNTNAP1, COL6A1, KLHL40, LMOD3, MYORG, PLEC, PPP3CA, PPP3CB, RYR1, SELENON, SKI, TMEM182
